Gene set: adam17
Species: Homo sapiens
Database: Harmonizome dataset GeneRIF Biological Term Annotations
Description: ADAM metallopeptidase domain 17. This gene encodes a member of the ADAM (a disintegrin and metalloprotease domain) family. Members of this family are membrane-anchored proteins structurally related to snake venom disintegrins, and have been implicated in a variety of biologic processes involving cell-cell and cell-matrix interactions, including fertilization, muscle development, and neurogenesis. The protein encoded by this gene functions as a tumor necrosis factor-alpha converting enzyme; binds mitotic arrest deficient 2 protein; and also plays a prominent role in the activation of the Notch signaling pathway. [provided by RefSeq, Jul 2008] (NCBI Entrez Gene Database, 6868)
Set type: biological term
Association: gene-biological term associations from literature-supported statements describing functions of genes
Measurement: association by literature curation

Genes (78):
ACE2, ADAM10, ADAM12, ADAM15, ADAM17, ADAM28, ADAM8, ADAM9, AKT1, ALCAM, AXL, BSG, CCL2, CCND1, CD40, CD40LG, CD9, CHIA, CX3CL1, CXCL1, CXCL16, CXCL8, CXCR2, DSG2, DUOX1,
ECE1, EGF, EGFR, FCAMR, FCER2, FCGR3A, FCGR3B, FURIN, GP1BA, GP5, HGF, HSPD1, IGF1R, IL1B, IL6R, ITGA5, ITGB1, JAG1, LYPD3, MERTK, MET, MICA, MICB, MIR122, MIR145,
MIR152, MME, MMP2, MMP9, NCR3LG1, NFKB1, NOTCH1, P2RX7, P2RY6, PIK3CA, PLK2, PRKCA, PRNP, PROCR, PTK7, RHBDF2, SDC1, SDC4, SELL, SERPINA1, SP1, SRC, TGFA, TGFB1, TIMP3,
TMPRSS2, TNF, TXN
